# cg (combgap)

Organism: Drosophila melanogaster
Source: TransmiR v3, ChIP-seq

Level 1: binding at a predicted promoter (149):
dme-mir-2497 dme-mir-988 dme-mir-4971 dme-mir-4967 dme-mir-4981 dme-mir-4910 dme-mir-1015 dme-mir-282 dme-mir-4961 dme-mir-4951 dme-mir-278 dme-mir-184 dme-mir-303 dme-mir-954 dme-mir-7 dme-mir-279 dme-mir-9374 dme-mir-2282 dme-mir-11182 dme-mir-11 dme-mir-31b dme-mir-315 dme-mir-8 dme-mir-2279 dme-mir-9388
dme-mir-14 dme-mir-3643 dme-mir-9a dme-mir-281-2 dme-mir-996 dme-mir-1009 dme-mir-1016 dme-mir-9b dme-mir-2c dme-mir-4980 dme-mir-1012 dme-mir-4972 dme-mir-9c dme-mir-9371 dme-mir-1003 dme-mir-4945 dme-mir-9369 dme-mir-980 dme-mir-306 dme-mir-994 dme-mir-13b-1 dme-mir-2500 dme-bantam dme-mir-9377 dme-mir-4918
dme-mir-276b dme-mir-973 dme-mir-3644 dme-mir-277 dme-mir-966 dme-mir-4964 dme-mir-10 dme-mir-33 dme-mir-13a dme-mir-275 dme-mir-287 dme-mir-4953 dme-mir-4949 dme-mir-308 dme-mir-4984 dme-mir-1013 dme-mir-986 dme-mir-252 dme-mir-982 dme-mir-9380 dme-mir-1000 dme-mir-4915 dme-mir-4954 dme-mir-34 dme-mir-4940
dme-mir-iab-8 dme-mir-9370 dme-mir-4914 dme-mir-2492 dme-mir-9372 dme-mir-4944 dme-mir-281-1 dme-let-7 dme-mir-92b dme-mir-12 dme-mir-995 dme-mir-4969 dme-mir-2493 dme-mir-2281 dme-mir-375 dme-mir-1006 dme-mir-318 dme-mir-280 dme-mir-998 dme-mir-125 dme-mir-10404 dme-mir-4978 dme-mir-4946 dme-mir-3641 dme-mir-100
dme-mir-2491 dme-mir-4955 dme-mir-9384 dme-mir-4948 dme-mir-4943 dme-mir-4987 dme-mir-9379 dme-mir-3645 dme-mir-967 dme-mir-2a-2 dme-mir-92a dme-mir-124 dme-mir-307a dme-mir-4958 dme-mir-iab-4 dme-mir-1001 dme-mir-317 dme-mir-2489 dme-mir-4965 dme-mir-4913 dme-mir-4957 dme-mir-972 dme-mir-4968 dme-mir-4960 dme-mir-1010
dme-mir-276a dme-mir-263a dme-mir-2a-1 dme-mir-974 dme-mir-283 dme-mir-13b-2 dme-mir-4962 dme-mir-4956 dme-mir-2283 dme-mir-4977 dme-mir-1005 dme-mir-2b-1 dme-mir-79 dme-mir-3642 dme-mir-305 dme-mir-304 dme-mir-999 dme-mir-4985 dme-mir-2b-2 dme-mir-4952 dme-mir-965 dme-mir-4919 dme-mir-9382 dme-mir-190
